Organism: Saccharomyces cerevisiae S288C
Source: Gene Ontology annotations
Aspect: molecular function
Evidence codes: IBA biological aspect of ancestor; IDA direct assay; IEA electronic annotation; IMP mutant phenotype; RCA reviewed computational analysis

Genes annotated directly (1):
- FBP1: enables, IMP PMID:2841162; IDA PMID:6304022; IEA; IBA; 3 more

GO term: fructose 1,6-bisphosphate 1-phosphatase activity
Catalysis of the reaction: D-fructose 1,6-bisphosphate + H2O = D-fructose 6-phosphate + phosphate.
Identifier: GO:0042132
Parent terms: is a sugar-phosphatase activity
